12972399-Table1
Mus musculus, Enrichr library GeneSigDB

Study: PMID:12972399
Set type: gene signatures transcribed from tables of published papers
Resource: https://pubmed.ncbi.nlm.nih.gov/22110038/

Genes (63):
- Cd52 (CD52 antigen)
- Lcn2 (lipocalin 2)
- RP23-3G8.1
- Relb (Relb proto-oncogene, NFKB subunit)
- Cd79b (CD79B antigen)
- Irf4 (interferon regulatory factor 4)
- Btk (Bruton agammaglobulinemia tyrosine kinase)
- Pigr (polymeric immunoglobulin receptor)
- Ccr5 (C-C motif chemokine receptor 5)
- Blnk (B cell linker)
- Cd37 (CD37 antigen)
- Cd19 (CD19 antigen)
- Dhcr7 (7-dehydrocholesterol reductase)
- Ly6d (lymphocyte antigen 6 family member D)
- Acp5 (acid phosphatase 5, tartrate resistant)
- Pira2 (paired-Ig-like receptor A2)
- Bcl2a1a (B cell leukemia/lymphoma 2 related protein A1a)
- C1qc (complement component 1, q subcomponent, C chain)
- Cxcl13 (C-X-C motif chemokine ligand 13)
- Chi3l1 (chitinase 3 like 1)
- Mcm5 (minichromosome maintenance complex component 5)
- Ptpn6 (protein tyrosine phosphatase, non-receptor type 6)
- Gfra2 (glial cell line derived neurotrophic factor family receptor alpha 2)
- Mthfs (5, 10-methenyltetrahydrofolate synthetase)
- Sirpa (signal-regulatory protein alpha)
- Cfp (complement factor properdin)
- Ccl9 (C-C motif chemokine ligand 9)
- H2-Aa (histocompatibility 2, class II antigen A, alpha)
- Vav1 (vav guanine nucleotide exchange factor 1)
- H2-DMb1 (histocompatibility 2, class II, locus Mb1)
- Ly86 (lymphocyte antigen 86)
- Ltb (lymphotoxin B)
- C1qa (complement component 1, q subcomponent, alpha polypeptide)
- H2-Ab1 (histocompatibility 2, class II antigen A, beta 1)
- S100a4 (S100 calcium binding protein A4)
- Pou2af1 (POU domain, class 2, associating factor 1)
- Ctsk (cathepsin K)
- Cd79a (CD79A antigen (immunoglobulin-associated alpha))
- C3 (complement component 3)
- Il4i1 (interleukin 4 induced 1)
- H2-M2 (histocompatibility 2, M region locus 2)
- Cr2 (complement receptor 2)
- H2-DMb2 (histocompatibility 2, class II, locus Mb2)
- Tcea3 (transcription elongation factor A (SII), 3)
- Saa3 (serum amyloid A 3)
- Clec11a (C-type lectin domain family 11, member a)
- Mmp12 (matrix metallopeptidase 12)
- RP23-388P16.9
- Fpr1 (formyl peptide receptor 1)
- Ccl7 (C-C motif chemokine ligand 7)
- Enpp2 (ectonucleotide pyrophosphatase/phosphodiesterase 2)
- Ccl17 (C-C motif chemokine ligand 17)
- Cxcl12 (C-X-C motif chemokine ligand 12)
- Ms4a1 (membrane-spanning 4-domains, subfamily A, member 1)
- Marco (macrophage receptor with collagenous structure)
- Ebi3 (Epstein-Barr virus induced gene 3)
- Cd72 (CD72 antigen)
- H2-Eb1 (histocompatibility 2, class II antigen E beta)
- Birc3 (baculoviral IAP repeat-containing 3)
- Caprin1 (cell cycle associated protein 1)
- Ccl8 (C-C motif chemokine ligand 8)
- Ncf4 (neutrophil cytosolic factor 4)
- Lpar1 (lysophosphatidic acid receptor 1)
